Organism: Homo sapiens
Source: Harmonizome dataset MotifMap Predicted Transcription Factor Targets
Set type: transcription factor
Association: target gene-transcription factor associations predicted using known transcription factor binding site motifs
Measurement: association by computational motif search

Genes (213):
AATF, ABCB10, ABCC12, ABCG1, ACTC1, ADAM5, ADAM9, ADCY2, ADGRF5, ADGRL3, ADRA1A, ALDH8A1, ALOX12B, ALYREF, ANK3, ANKRD17, ARL6, ARRDC3, ATP10D, ATP11B, B3GALT5, BBOX1, BCAS1, BMERB1, BPHL,
CADM1, CADM2, CALM2, CAMK2N2, CANX, CCDC191, CCDC73, CDH10, CDKL3, CHN2, CHTOP, CIBAR1, CIC, CLUL1, CMSS1, CNTN4, COL25A1, COPB2, CSRNP1, CTLA4, CUL1, DDB1, DDX50, DEK, DEUP1,
DLAT, DMRTA1, DNASE2B, DNMT3A, DNTT, DPP6, DPY19L1P2, DSG3, DUSP2, DYNC1LI1, EDEM2, EIF4E, EIF4EBP1, EIF5, EMSY, ENPP1, ERC2, FADS1, FBXL22, FBXO9, FKBP10, FLI1, FMN2, GABBR1, GHITM,
GIMAP7, GK5, GMDS, GMPR2, GNAI1, GOLGB1, GPCPD1, GPR15LG, GPR20, GRIA1, HERPUD2, HES6, HLA-DRB1, HMGA2, IER3IP1, IL23R, IL31, INHA, ITGA6, KATNAL2, KCNH5, KCNJ15, KCTD3, KDM1B, KDM5A,
KIDINS220, KIF21B, KLF5, KLHL3, KRT23, KRT8, KRT84, KRTAP29-1, LBH, LINC00544, LINC00710, LOC340113, LOC349160, LPIN2, LPP, LRRC30, LRRC37A5P, LRRFIP1, LYPD1, MACROH2A1, MAP4, MIR3125, MIR4665, MIR5007, MIR575,
MIR9-2HG, MLIP, MTM1, MYLK2, MYO3B, MYSM1, NAALAD2, NDUFA5, NOP14, NPSR1-AS1, NSMCE3, NUCB2, NYAP2, OSTN, PARP14, PCDH11X, PCDH11Y, PCIF1, PDE6H, PHACTR3, PIP5K1B, POLD3, PRLR, PROK2, PTPRD,
PVALEF, RAB27A, RBM11, RELT, RESP18, RFX8, RNF144A, RREB1, SAMSN1, SBF2-AS1, SCAF4, SDAD1, SEC24D, SEPTIN10, SERPINC1, SERTM2, SETD5, SFTPC, SHANK2-AS3, SIK3, SLC16A7, SLC7A13, SLC9B2, SMC6, SNAPC5,
SNHG10, SNORA11, SNORA67, SNORA79, SNRNP25, SNRNP40, SNX10, SNX14, SNX30, SORBS2, SPDL1, SRCAP, SSUH2, STX3, TENM2, TLN2, TMEM40, TMEM41A, TMEM68, TMEM9B, TNFRSF11A, TNFRSF19, TOMM22, TOP6BL, TRIM58,
TRPC6, TTC39C, TUT4, UBASH3A, UFL1, UNC5C, UTP25, UVSSA, VPS35L, WDR5, XXYLT1, ZBTB4, ZNF385A

Gene set: POU5F1
POU class 5 homeobox 1. This gene encodes a transcription factor containing a POU homeodomain that plays a key role in embryonic development and stem cell pluripotency. Aberrant expression of this gene in adult tissues is associated with tumorigenesis. This gene can participate in a translocation with the Ewing's sarcoma gene on chromosome 21, which also leads to tumor formation. Alternative splicing, as well as usage of alternative AUG and non-AUG translation initiation codons, results in multiple isoforms. One of the AUG start codons is polymorphic in human populations. Related pseudogenes have been identified on chromosomes 1, 3, 8, 10, and 12. [provided by RefSeq, Oct 2013] (NCBI Entrez Gene Database, 5460)
